Organism: Mus musculus
Source: miEAA, miRTarBase mature

microRNAs (1):
mmu-miR-297a-5p

microRNA set: Xpot
